LITAF
Homo sapiens, Harmonizome dataset Pathway Commons Protein-Protein Interactions

lipopolysaccharide-induced TNF factor. Lipopolysaccharide is a potent stimulator of monocytes and macrophages, causing secretion of tumor necrosis factor-alpha (TNF-alpha) and other inflammatory mediators. This gene encodes lipopolysaccharide-induced TNF-alpha factor, which is a DNA-binding protein and can mediate the TNF-alpha expression by direct binding to the promoter region of the TNF-alpha gene. The transcription of this gene is induced by tumor suppressor p53 and has been implicated in the p53-induced apoptotic pathway. Mutations in this gene cause Charcot-Marie-Tooth disease type 1C (CMT1C) and may be involved in the carcinogenesis of extramammary Paget's disease (EMPD). Multiple alternatively spliced transcript variants have been found for this gene. [provided by RefSeq, Dec 2014] (NCBI Entrez Gene Database, 9516)

Link: http://www.ncbi.nlm.nih.gov/gene/9516
Set type: interacting protein
Association: protein-protein associations from low-throughput or high-throughput protein-protein interaction data
Measurement: association by data aggregation

Genes (12):
- UBC (ubiquitin C)
- ELAVL1 (ELAV like RNA binding protein 1)
- NEDD4 (NEDD4 E3 ubiquitin protein ligase)
- SMAD2 (SMAD family member 2)
- BAG3 (BAG cochaperone 3)
- STAT6 (signal transducer and activator of transcription 6)
- ATXN1 (ataxin 1)
- ITCH (itchy E3 ubiquitin protein ligase)
- WWOX (WW domain containing oxidoreductase)
- RADIL (Rap associating with DIL domain)
- COMT (catechol-O-methyltransferase)
- TSG101 (tumor susceptibility 101)
